ZNF212
Homo sapiens, miEAA, NPInter mature

microRNAs (2):
hsa-miR-744-3p, hsa-miR-125b-5p
